Curated Gene Ontology annotations of one organism
Evidence codes: ISS sequence or structural similarity

L-tryptophan 2,3-dioxygenase activity (molecular function, GO:0004833)
- kynA (Tryptophan 2,3-dioxygenase): enables, ISS

glycerol kinase activity (molecular function, GO:0004370)
- glpK (Glycerol kinase): enables, ISS

heme binding (molecular function, GO:0020037)
- kynA: enables, ISS

L-tryptophan catabolic process (biological process, GO:0006569)
- kynA: involved in, ISS

glycerol metabolic process (biological process, GO:0006071)
- glpK: involved in, ISS

plasma membrane (cellular component, GO:0005886)
- fixP (Cbb3-type cytochrome c oxidase subunit FixP): located in, ISS

Organism: Bradyrhizobium sp. ORS 278
